Organism: Mus musculus
Source: Alliance of Genome Resources disease annotations
Evidence codes: IEA electronic annotation

Associated genes (2):
- Pgm5 (phosphoglucomutase 5): implicated via orthology, IEA based on PGM1 (Sce), PGM2 (Sce)
- Pgm1 (phosphoglucomutase 1): implicated via orthology, IEA based on PGM1 (Hsa), PGM1 (Sce), PGM2 (Sce)

Disease: congenital disorder of glycosylation It
A congenital disorder of glycosylation I that is characterized by a wide range of clinical manifestations, most commonly presenting with bifid uvula with or without cleft palate at birth, associated with growth delay, hepatopathy with elevated aminotransferase serum levels, myopathy (including exercise-related fatigue, exercise intolerance, muscle weakness), intermittent hypoglycemia, and dilated cardiomyopathy and/or cardiac arrest, due to decreased phosphoglucomutase 1 enzyme activity and has material basis in homozygous or compound heterozygous mutation in the PGM1 gene on chromosome 1p31.
Identifier: DOID:0080570
Synonyms: CDG1T; CDG It; CDGIt; congenital disorder of glycosylation 1t; congenital disorder of glycosylation type 1T; congenital disorder of glycosylation, type IT
Parent terms: is a congenital disorder of glycosylation type I; is a autosomal recessive disease; is a glycogen storage disease
